normal peptidase activity
Schizosaccharomyces pombe, PomBase single-locus phenotype annotations

A molecular function phenotype in which the observed rate of a peptidase activity is normal (i.e. indistinguishable from wild type).

Identifier: FYPO:0000665
Synonyms: normal protease activity
Parent terms: is a normal catalytic activity

Genes whose perturbation gives this phenotype (2):
- krp1 (kexin): krp1-R82A,R102A (amino_acid_mutation, Not assayed or wild type, sodium dodecyl sulfate polyacrylamide gel electrophoresis) PMID:10931354; krp1-R82A (amino_acid_mutation, Not assayed or wild type, sodium dodecyl sulfate polyacrylamide gel electrophoresis) PMID:10931354; krp1-R82A,R102K (amino_acid_mutation, Overexpression, sodium dodecyl sulfate polyacrylamide gel electrophoresis) PMID:10931354; 5 more
- sxa2 (serine carboxypeptidase Sxa2): sxa2-K309A,R310K (amino_acid_mutation, Not assayed or wild type, gel electrophoresis) PMID:10792724; sxa2-K309A (amino_acid_mutation, Not assayed or wild type, gel electrophoresis) PMID:10792724
